Ferroptosis suppressors, FerrDb: gene and evidence
Organism: Homo sapiens

CHMP1A: Chmp1a knockdown enhances ferroptosis through increased iron accumulation [CHMP1A inhibits Ferroptosis; validated; PMID 34426578]
CAMKK2: Then we proved that CAMKK2 negatively regulated ferroptosis through the activation of NRF2 and the suppression of lipid peroxidation [CAMKK2 promotes NRF2, NRF2 inhibits Ferroptosis; validated; PMID 34242660]
SOX2: Stem Cell Factor SOX2 Confers Ferroptosis Resistance in Lung Cancer via Upregulation of SLC7A11 [SOX2 promotes SLC7A11, SLC7A11 inhibits Ferroptosis; validated; PMID 34385181]
SRSF9: Furthermore, we found that SRSF9 inhibition increased erastin-induced ferroptosis by downregulating GPX4 level [SRSF9 promotes GPX4, GPX4 inhibits Ferroptosis; validated; PMID 33609745] Knockdown of SFRS9 Inhibits Progression of Colorectal Cancer Through Triggering Ferroptosis Mediated by GPX4 Reduction [SRSF9 promotes GPX4, GPX4 inhibits Ferroptosis; validated; PMID 34336668]
PROK2: Thus, Prok2 overexpression alleviates ferroptosis by promoting expression of Fbxo10 and accelerating Acsl4 ubiquitination/degradation [PROK2 promotes GPX4, GPX4 inhibits Ferroptosis, PROK2 promotes FBXO10, FBXO10 inhibits ACSL4, ACSL4 promotes Ferroptosis; validated; PMID 34244497]
MIR4443: miR-4443 promotes cisplatin resistance by suppressing ferroptosis [MIR4443 inhibits METTL3, METTL3 inhibits FSP1, FSP1 inhibits Ferroptosis; validated; PMID 33781830]
SIRT2: SIRT2 inhibition exacerbates p53-mediated ferroptosis in mice following experimental traumatic brain injury [SIRT2 inhibits p53, p53 promotes Ferroptosis; validated; PMID 34102645] Sirtuin 2 Alleviates Chronic Neuropathic Pain by Suppressing Ferroptosis in Rats [SIRT2 promotes FPN1, FPN1 inhibits Ferroptosis, SIRT2 promotes GPX4, GPX4 inhibits Ferroptosis, SIRT2 inhibits ACSL4. ACSL4 promotes Ferroptosis; validated; PMID 35401208]
circRNA1615: circRNA1615 inhibits ferroptosis via modulation of autophagy by the miRNA152-3p/LRP6 molecular axis in cardiomyocytes of myocardial infarction [circRNA1615 inhibits miR-152-3p, miR-152-3p inhibits LRP6, LRP6 inhibits Ferroptosis; validated; PMID 34712388]
MIR27A: Cell viability was reduced after downregulating miR-27a-3p in comparison with control (Figure 5A), suggesting that miR-27a-3p negatively modulated ferroptosis [MIR27A inhibits SLC7A11, SLC7A11 promotes Ferroptosis; validated; PMID 34722314]
MIR670: MicroRNA-670-3p suppresses ferroptosis of human glioblastoma cells through targeting ACSL4 [MIR670 inhibits ACSL4, ACSL4 promotes Ferroptosis; validated; PMID 34323631]
MEF2C: MEF2C Inhibited Ferroptosis by Upregulating NF2 and E-Cadherin [MEF2C promotes NF2, NF2 inhibits Ferroptosis, MEF2C promotes E-Cadherin, E-Cadherin inhibits Ferroptosis; validated; PMID 33984142] MEF2C Alleviates Postoperative Cognitive Dysfunction by Repressing Ferroptosis [MEF2C inhibits Ferroptosis; validated; PMID 39350345]
EZH2: Overexpression of EZH2 and SLC7A11 inhibits erastin-induced ferroptosis in TSCC cells [EZH2 inhibits miR-125b-5p, miR-125b-5p inhibits SLC7A11, SLC7A11 inhibits Ferroptosis; validated; PMID 34614259] EZH2 suppresses ferroptosis in hepatocellular carcinoma and reduces sorafenib sensitivity through epigenetic regulation of TFR2 [EZH2 inhibits TFR2, TFR2 promotes Ferroptosis; validated; PMID 38623968]
PEDS1: TMEM189 promotes ferroptosis resistance via inhibiting expression of FAR1 through plasmalogen synthesis [PEDS1 inhibits FAR1, FAR1 promotes Ferroptosis; validated; PMID 33731874] TMEM189 promotes breast cancer through inhibition of autophagy-regulated ferroptosis [PEDS1 inhibits Ferroptosis; validated; PMID 35843092] TMEM189 promotes breast cancer through inhibition of autophagy-regulated ferroptosis [PEDS1 promotes p62, p62 promotes GPX4, GPX4 inhibits Ferroptosis; validated; PMID 35843092] Furthermore, the down-regulation of TMEM189 promotes ferroptosis in breast cancer cells [PEDS1 inhibits Ferroptosis; validated; PMID 37700851]
SMPD1: Together, knockdown of Smpd1 and Taz expression responsible for CER and CL synthesis, respectively, aggravated APAP-induced mitochondrial dysfunction and ferroptosis in hepatocytes [SMPD1 inhibits Ferroptosis; validated; PMID 34401974]
ADAMTS13: We found that ADAMTS13 alleviated CP-induced ferroptosis in AKI mice with renal function impairment and tubular damage [ADAMTS13 promotes NRF2, NRF2 inhibits Ferroptosis; validated; PMID 34666603]
CDC25A: Overexpression of Cdc25A suppressed ferroptosis in cervical cancer cells [CDC25A promotes ERBB2, ERBB2 inhibits Ferroptosis; validated; PMID 34743185]
G6PD: G6PD inhibits ferroptosis in HCC cells [G6PD inhibits POR, POR promotes Ferroptosis; validated; PMID 34325001]
CircFNDC3B: CircFNDC3B Represses Ferroptosis of OSCC Cells by Inducing SLC7A11 Expression [CircFNDC3B inhibits miR-520d-5p, miR-520d-5p inhibits SLC7A11, SLC7A11 inhibits Ferroptosis; validated; PMID 34434890]
PPARD: GW501516-activated PPARδ attenuates ferroptotic death of xCT-deficient MEFs [PPARD promotes catalase, catalase inhibits H2O2, H2O2 promotes Ferroptosis; validated; PMID 34649350] Taken together, these findings suggest that PPARδ attenuates 6-OHDA-induced neurotoxicity by preventing intracellular iron accumulation, thereby suppressing iron overload-associated generation of reactive oxygen species and lipid peroxides, key mediators of ferroptotic cell death [PPARD inhibits Ferroptosis; deduced; PMID 35624674]
ENO3: In addition, overexpressed ENO3 attenuated the status of ferroptosis [ENO3 promotes GPX4, GPX4 inhibits Ferroptosis; validated; PMID 33987359]
LCN2: LIFR and SHP1 positively regulate ferroptosis while LCN2 negatively regulates ferroptosis [LCN2 inhibits Ferroptosis; validated; PMID 34921145] hLcn-2 Protects Renal Tumor Cells against Erastin-Induced Ferroptotic Cell Death [LCN2 promotes integrated stress response (ISR), integrated stress response (ISR) promotes SLC7A11, SLC7A11 inhibits Ferroptosis; validated; PMID 34069743] Lipocalin 2 expression promotes tumor progression and therapy resistance by inhibiting ferroptosis in colorectal cancer [LCN2 promotes ETS1, ETS1 promotes SLC7A11, SLC7A11 inhibits Ferroptosis; validated; PMID 34146401] In conclusion, NGAL inhibits ferroptosis in renal tubular epithelial cells, which may be associated with the progression of AKI and may provide a new therapeutic target for the transition from acute kidney injury to chronic kidney injury [LCN2 promotes GPX4, GPX4 inhibits Ferroptosis; validated; PMID 35577350] Furthermore, Lcn2 expression loss effectively promoted erastin-mediated ferroptosis in MDA-MB-231 cells [LCN2 inhibits Ferroptosis; screened; PMID 35714703] Silencing LCN2 enhances RSL3-induced ferroptosis in T cell acute lymphoblastic leukemia [LCN2 inhibits Ferroptosis; validated; PMID 37390872] LCN2 Inhibits ferroptosis in NSCLC [LCN2 inhibits Ferroptosis; validated; PMID 38000702] Therefore, LCN2 overexpression eliminated the positive effect of FOXM1 knockdown on ferroptosis as well as the suppressive effect on DDP resistance in EC cells [LCN2 inhibits Ferroptosis; validated; PMID 38091112] LCN2 knockdown induced ferroptosis to suppress TNBC cell malignant behaviors [LCN2 inhibits Ferroptosis; validated; PMID 37477758] The results demonstrated that LCN2 depletion significantly exacerbated SILI, oxidative stress, and ferroptosis [LCN2 inhibits PTGS2, PTGS2 promotes Ferroptosis; validated; PMID 39512683]
MARCHF5: Further, in cultured cardiomyocytes stressed with DOX, both MITOL and GPX4 were reduced, whereas forced-expression of MITOL suppressed DOX-induced ferroptosis by maintaining GPX4 content [MARCHF5 promotes GPX4, GPX4 inhibits Ferroptosis; validated; PMID 34390730]
TRIB2: Here, we demonstrated that deletion of TRIB2 sensitized ferroptosis via lifting labile iron in liver cancer cells [TRIB2 inhibits TFRC, TFRC promotes Ferroptosis; validated; PMID 34315867]
DHODH: DHODH inhibits mitochondrial ferroptosis [DHODH promotes CoQ/CoQH2 ratio, CoQ/CoQH2 ratio inhibits Ferroptosis; validated; PMID 33981038] De novo pyrimidine biosynthetic complexes support cancer cell proliferation and ferroptosis defence [DHODH inhibits Ferroptosis; deduced; PMID 37291265] DHODH Inhibition Induces Ferroptosis in Cervical Cancer Cells [DHODH promotes mTOR, mTOR inhibits Ferroptosis; validated; PMID 36672495] DHODH Protects against PE-Induced Ferroptosis in Cardiomyocytes via Enhancing Mitochondrial Function [DHODH promotes CoQ, CoQ inhibits Ferroptosis; validated; PMID 39082362]
MIR545: These data suggest that miR-545 may increase CRC cell survival by inhibiting ferroptosis [MIR545 inhibits TF, TF promotes Ferroptosis; validated; PMID 34954694]
